Cell type: Mesenchymal stromal cell, Blood vessel
Species: Mus musculus
Database: CellMarker 2.0
Cell Ontology: CL:0000903
Papers: Single-cell RNA sequencing reveals cell type- and artery type-specific vascular remodelling in male spontaneously hypertensive rats. Cardiovascular research 2020 (PMID 32589721)
Tissue: Blood vessel
Condition: normal

Marker genes (2):
- Dcn (decorin): experiment (PMID 32589721)
- Gpx3 (glutathione peroxidase 3): experiment (PMID 32589721)
